HIST2H2BE
Homo sapiens, miEAA, NPInter mature

microRNAs (10):
hsa-miR-1207-3p, hsa-miR-1276, hsa-miR-146a-3p, hsa-miR-3198, hsa-miR-339-3p, hsa-miR-4281, hsa-miR-4309, hsa-miR-615-3p, hsa-miR-760, hsa-miR-877-3p
